Organism: Homo sapiens
Source: miEAA, NPInter mature

microRNAs (7):
hsa-miR-155-3p, hsa-miR-302c-3p, hsa-miR-371a-3p, hsa-miR-510-5p, hsa-miR-653-5p, hsa-miR-668-3p, hsa-miR-888-3p

microRNA set: ZNF320
